Disease: hyper IgE syndrome
Species: Xenopus tropicalis
Database: Alliance of Genome Resources disease annotations
Description: A hyperimmunoglobulin syndrome that is characterized by eczema, distinct facial features, a tendency to experience bone fractures and recurrent bacterial infections of the skin and lungs.
Identifier: DOID:0080545
Synonyms: HIE Syndrome; HIE syndromes; Hyper-IgE Syndromes; Hyperimmunoglobulinemia E Syndrome; Hyperimmunoglobulinemia E Syndromes; hyperimmunoglobulin E recurrent infection syndrome
Parent terms: is a hyperimmunoglobulin syndrome; is a phagocyte bactericidal dysfunction
Child terms with annotated genes: hyper IgE recurrent infection syndrome 2 (1); autosomal recessive hyper-IgE syndrome 3 with recurrent infections (1); hyper IgE recurrent infection syndrome 4 (1); immunodeficiency 35 (1); autosomal dominant hyper-IgE syndrome 1 with recurrent infections (4)
Evidence codes: IEA electronic annotation

Associated genes (2):
- stat6 (signal transducer and activator of transcription 6): implicated via orthology, IEA based on STAT6 (Hsa)
- il6r (interleukin 6 receptor): implicated via orthology, IEA based on IL6R (Hsa)

Further genes annotated to more specific terms (8):
- LOC105948365 (uncharacterized LOC105948365)
- il6st (interleukin 6 cytokine family signal transducer)
- dock8 (dedicator of cytokinesis 8)
- tyk2 (tyrosine kinase 2)
- znf341 (zinc finger protein 341)
- stat3 (signal transducer and activator of transcription 3 gene 1)
- il4r (interleukin 4 receptor)
- stat3.2 (signal transducer and activator of transcription 3, gene 2)
